# Hypomagnesemia

Organism: Homo sapiens
Source: Harmonizome dataset DisGeNET Gene-Disease Associations
Set type: disease
Association: gene-disease associations curated from genetic association studies
Measurement: genetic association by data aggregation from genome-wide association and other genetic association studies

An abnormally decreased magnesium concentration in the blood. (Human Phenotype Ontology, HP_0002917)

Genes (16):
ACTN4, ATP1A1, CLDN16, CLDN19, CNNM2, EGF, FXYD2, FXYD6-FXYD2, HNF1B, IFT122, PCBD1, PKD2, SLC12A3, TRPM6, TRPM7, VEGFD

Link: https://www.disgenet.org/browser/0/1/0/C1835171
